Organism: Mus musculus
Source: Mouse Genome Informatics, Mammalian Phenotype annotations of single-gene genotypes

Genes whose perturbation gives this phenotype (8):
- Cdkn1b (cyclin dependent kinase inhibitor 1B): Cdkn1b<tm1Mlf>/Cdkn1b<tm1Mlf> PMID:8646781
- Cdkn2c (cyclin dependent kinase inhibitor 2C): Cdkn2c<tm1Yxi>/Cdkn2c<tm1Yxi> PMID:9744866
- Drd2 (dopamine receptor D2): Drd2<tm1Ebo>/Drd2<tm1Ebo> PMID:9247268; Drd2<tm1Low>/Drd2<tm1Low> PMID:9247267
- Men1 (multiple endocrine neoplasia 1): Men1<tm1Zqw>/Men1<+> PMID:12819299
- Prl (prolactin): Prl<tm1Hmn>/Prl<tm1Hmn> PMID:12399440
- Tcf7l2 (transcription factor 7 like 2, T cell specific, HMG box): Tcf7l2<tm1Cle>/Tcf7l2<tm1Cle> PMID:12907761
- Thrb (thyroid hormone receptor beta): Thrb<tm1.1Syc>/Thrb<tm1.1Syc> PMID:15601836
- Tle5 (TLE family member 5, transcriptional modulator): Tle5<tm1Grid>/Tle5<tm1Grid> PMID:12907761

Further genes annotated to more specific terms (4):
- Cacnb4 (calcium channel, voltage-dependent, beta 4 subunit)
- Wwox (WW domain-containing oxidoreductase)
- tb (tumbler)
- Cyp11b1 (cytochrome P450, family 11, subfamily b, polypeptide 1)

Phenotype: enlarged pituitary gland
increased size of pituitary gland
Identifier: MP:0000636
Synonyms: increased pituitary gland size
Parent terms: is a abnormal pituitary gland size
Child terms with annotated genes: pituitary gland hyperplasia (7); increased pituitary gland weight (4); pituitary gland hypertrophy (1)
